Organism: Saccharomyces cerevisiae S288C
Source: Gene Ontology annotations
Aspect: biological process
Evidence codes: IBA biological aspect of ancestor; IEA electronic annotation; IGI genetic interaction; IMP mutant phenotype

Genes annotated directly (25):
- RPS0A (40S ribosomal protein uS2 RPS0A): involved in, IGI with RPS0B PMID:16246728
- RPS5 (40S ribosomal protein uS7 RPS5): involved in, IMP PMID:16246728
- RPS26A (40S ribosomal protein eS26 RPS26A): involved in, IGI with RPS26B PMID:16246728
- RNA1 (GTPase-activating protein RNA1): involved in, IMP PMID:11739405
- RPS18B (40S ribosomal protein uS13 RPS18B): involved in, IGI with RPS18A PMID:16246728; IEA
- RPS19B (40S ribosomal protein eS19 RPS19B): involved in, IGI with RPS19A PMID:16159874; IMP PMID:16159874; IGI with RPS19A PMID:16246728
- RPS3 (40S ribosomal protein uS3 RPS3): involved in, IMP PMID:16246728
- ZUO1 (zuotin): involved in, IMP PMID:20368619
- RPS15 (40S ribosomal protein uS19 RPS15): involved in, IMP PMID:15167894; IMP PMID:16246728
- RPS10A (40S ribosomal protein eS10 RPS10A): involved in, IGI with RPS10B PMID:16246728; IEA
- RPS2 (40S ribosomal protein uS5 RPS2): involved in, IMP PMID:16246728
- RPS28A (40S ribosomal protein eS28 RPS28A): involved in, IGI with RPS28B PMID:16246728
- RPS18A (40S ribosomal protein uS13 RPS18A): involved in, IGI with RPS18B PMID:16246728; IEA
- NOG1 (putative GTPase NOG1): involved in, IMP PMID:12773575
- RPS10B (40S ribosomal protein eS10 RPS10B): involved in, IGI with RPS10A PMID:16246728; IEA
- RPS0B (40S ribosomal protein uS2 RPS0B): involved in, IGI with RPS0A PMID:16246728
- SSB2 (Hsp70 family ATPase SSB2): involved in, IGI with SSB1 PMID:20368619; IEA
- SSB1 (Hsp70 family ATPase SSB1): involved in, IGI with SSB2 PMID:20368619; IEA
- RPS19A (40S ribosomal protein eS19 RPS19A): involved in, IGI with RPS19B PMID:16159874; IMP PMID:16159874; IGI with RPS19B PMID:16246728
- RLI1 (Fe-S cluster-binding ribosome biosynthesis protein): involved in, IMP PMID:15660134; IMP PMID:22855532
- RPS28B (40S ribosomal protein eS28 RPS28B): involved in, IGI with RPS28A PMID:16246728
- LSG1 (ribosome biogenesis GTPase LSG1): involved in, IMP PMID:12773575; IBA
- SRM1 (Ran guanyl-nucleotide exchange factor): involved in, IMP PMID:11739405
- RPS26B (40S ribosomal protein eS26 RPS26B): involved in, IGI with RPS26A PMID:16246728
- TIF6 (translation initiation factor 6): involved in, IGI with SDO1 PMID:17353896; IBA; IEA

Further genes annotated to more specific terms (42):
MRT4, NOP9, PNO1, ARB1, NOG2, RPF1, ECM1, BCP1, NUP120, LOC1, NUP85, GSP2, CRM1, NOP53, NUP82, NMD3, RPL40B, RPL40A, NSP1, BUD23, SDA1, ARX1, YAR1, MEX67, BUD20,
RIX7, NUP159, NUP1, JJJ1, YRB2, GSP1, LTV1, NUP116, NUP49, RPL1A, RRS1, MTR2, SLX9, YVH1, NUG1, NIC96, RPL1B

GO term: ribosomal subunit export from nucleus
The directed movement of a ribosomal subunit from the nucleus into the cytoplasm.
Identifier: GO:0000054
Synonyms: ribosomal subunit export from cell nucleus; ribosomal subunit export out of nucleus; ribosomal subunit transport from nucleus to cytoplasm; ribosomal subunit-nucleus export
Parent terms: is a ribosome localization; is a nuclear export; is a establishment of organelle localization; part of ribosome biogenesis
Child terms with annotated genes: ribosomal large subunit export from nucleus (34); ribosomal small subunit export from nucleus (17)
